# inflammatory response

Organism: Homo sapiens
Source: Harmonizome dataset GO Biological Process Annotations 2025
Set type: biological process
Association: gene-biological process associations from curated gene annotations
Measurement: association by literature curation

The immediate defensive reaction (by vertebrate tissue) to infection or injury caused by chemical or physical agents. The process is characterized by local vasodilation, extravasation of plasma into intercellular spaces and accumulation of white blood cells and macrophages. (Gene Ontology, GO_0006954)

Genes (262):
IFNA2, CASP8, AIM2, GZMA, ADORA2A, HDAC4, XCL1, NFAM1, CCR5, ADORA3, CCL27, CCL4, NLRP6, GSDME, TLR10, CCRL2, STAT3, GPR33, BMP2, IL36A, TNF, TNFRSF1A, PRDX5, C5AR2, GGT5,
ORM1, GATA3, AGTR2, CXCL9, KIT, PTGER3, TRIM21, GPR32, CCL23, NOX1, NANOS2, CCL11, CHUK, CCL26, BDKRB2, HMGB1, GPR68, GZMB, AZU1, CCL18, CCL1, MEFV, MAPKAPK2, SIGLEC1, TBXA2R,
XCL2, RELB, CCL3, AGER, CCL15, IL38, CHAMP1, MMP28, CEBPB, CCL24, KLRG1, ELANE, CASP1, IL13, CASP6, CXCL5, TXNIP, DHX9, SPAM1, XCR1, PTGFR, IL17D, ACKR1, IL5, CCL5,
NFATC3, S100A8, CXCR4, GSDMD, PJA2, NFATC4, TBK1, TREM2, IL33R, TRIM14, PIK3CG, ABCF1, CHI3L1, PROK2, ITGAL, CRHBP, PLA2G2D, IL1RN, LGALS9, CCL21, IL18, CCL3L1, CDO1, THBS1, FOLR2,
CX3CL1, F2R, NFKB1, IL36G, PTGER2, PLA2G4B, IL22, SCG2, CARD18, CCL25, CCL7, CSRP1, S100A9, HNRNPA0, CXCL6, IRAK2, SELE, TRAF3IP2, MAP3K7, TLR5, HYAL3, KRT16, PTX3, PTGDR, FPR1,
PYCARD, CD40, FUT7, PLA2G4C, MFHAS1, CCL16, CCL22, NLRP1, IL10RB, TLR1, CD40LG, TLR2, MAPK9, CMKLR1, LY75-CD302, MGLL, TNFRSF4, LYZ, IKBKG, CCR7, PF4, SPNS1, CD96, CCL19, VNN1,
F11R, CASP4, NLRP3, CRH, PTGER1, ADCY1, TNFAIP6, IFNG, HDAC9, CCR3, IFI27, IL1A, CCL13, ADM, ADORA1, NCR3, APOL3, TLR3, IKBKB, KDM4D, PARP4, NRROS, SLC11A1, SERPINA3, WNT5A,
RIPK2, GSDMC, CASP3, APIP, LIAS, HSPG2, ALOX15, NAIP, IL9, SCUBE1, CCR1, PTGIR, HDAC5, ITGB2, CXCL8, CARD8, ITCH, FCGR2B, RNASE1, PTGER4, CYBA, ADCY8, AIF1, CD44, PPBP,
MAP3K20, NFX1, CXCR2, IL36RN, CCL28, NINJ1, PF4V1, AOC3, RELA, ELF3, TLR4, NOD1, LOXL3, ADAM8, CCL8, VCAM1, NLRP9, TACR1, CCR2, TAC1, CLSTN1, FPR3, CXCL10, AFAP1L2, NLRC4,
TAB2, REL, BLNK, NOX4, IL4, FOS, ZBP1, CYBB, CCL2, CSF1R, IL2RA, C3AR1, CCL14, GSDMA, ANXA1, FPR2, TMIGD3, IL37, PXK, TLR6, CXCL13, TUSC2, ADGRE5, NAMPT, AGTR1,
DHX34, C5AR1, TNFSF4, CCL4L1, IL6, GSDMB, IL1B, TAC4, IL36B, ODAM, DPP9, LTB4R

Link: http://amigo.geneontology.org/amigo/term/GO:0006954
